oculocutaneous albinism type III
Mus musculus, Alliance of Genome Resources disease annotations

An oculocutaneous albinism that has material basis in an autosomal recessive mutation of the TYRP1 gene on chromosome 9p23.

Identifier: DOID:0070097
Synonyms: albinism 3; albinism III; OCA3; oculocutaneous albinism type 3; ROCA; rufous OCA
Parent terms: is a Nonsyndromic Oculocutaneous Albinism
Evidence codes: IEA electronic annotation

Associated genes (1):
- Tyrp1 (tyrosinase-related protein 1): implicated via orthology, IEA based on TYRP1 (Hsa)
